Dipodillus campestris: curated Gene Ontology annotations
Source: UniProt-GOA
Evidence codes: ISS sequence or structural similarity

adenine phosphoribosyltransferase activity (molecular function, GO:0003999)
- APRT (Adenine phosphoribosyltransferase): enables, ISS
